microRNA set: Highly expressed in Endothelial cell brain
Species: Rattus norvegicus
Database: miEAA, Cellular miRNAome Highly expressed mature

microRNAs (5):
- rno-miR-100-5p
- rno-miR-126a-3p
- rno-let-7i-5p
- rno-miR-21-5p
- rno-let-7c-5p
